G1 to G0 transition
Candida parapsilosis CDC317, Gene Ontology annotations

A cell cycle arrest process that results in arrest during G1 phase, whereupon the cell enters a specialized resting state known as G0 or quiescence.

Identifier: GO:0070314
Synonyms: establishment of cell quiescence; G1/G0 transition
Parent terms: is a cell cycle process
Aspect: biological process
Evidence codes: IEA electronic annotation

Genes annotated directly (1):
- GCN2 (serine/threonine-protein kinase): acts upstream of or within, IEA
